GO term: peptidyl-arginine hydroxylation
Species: Escherichia coli K-12
Database: Gene Ontology annotations
Description: The hydroxylation of peptidyl-arginine to form peptidyl-hydroxyarginine.
Identifier: GO:0030961
Parent terms: is a peptidyl-arginine modification
Aspect: biological process
Evidence codes: IMP mutant phenotype

Genes annotated directly (1):
- roxA (50S ribosomal protein L16-arginine 3-hydroxylase): acts upstream of or within, IMP PMID:23103944
